Organism: Homo sapiens
Source: Harmonizome dataset MotifMap Predicted Transcription Factor Targets
Set type: transcription factor
Association: target gene-transcription factor associations predicted using known transcription factor binding site motifs
Measurement: association by computational motif search

Genes (64):
AFF1 ALPK3 ARHGAP31 ATOSB CAPZA1 CARMIL2 CLVS1 CREBRF DGUOK DNMT3A DUSP7 DUSP9 EFNB1 ERBB3 ESRP1 FCER1G FOSL1 FURIN GPR25 H2AX HMGA1 JUNB LIMK1 LINC03041 LPAR4
LYN MACF1 MARCHF10 MCTS1 MED15 MFHAS1 MIR1205 MIR135B MIR137 MIR208B MIR4505 MIR5193 MLX MZB1 NBEA NCOA7 NLRP3 NR5A2 PEAR1 PKM POU4F3 PYGO2 RAB34 RETREG2 SECISBP2
SH3TC1 SIX1 SNCG TGIF2 TNS2 TPP2 TRMT1 TTN TUSC2 WNT1 ZBTB33 ZNF35 ZNF385C ZNF827

Gene list: NERF1a
